Transcription factor: CDYL2 (chromodomain Y like 2)
Species: Homo sapiens
Database: TransmiR v3, ChIP-seq

Level 1: binding at a predicted promoter (337):
hsa-let-7a-3 hsa-let-7b hsa-let-7f-2 hsa-mir-101-1 hsa-mir-101-2 hsa-mir-10392 hsa-mir-10394 hsa-mir-10396a hsa-mir-10396b hsa-mir-10397 hsa-mir-10399 hsa-mir-10401 hsa-mir-10522 hsa-mir-10523 hsa-mir-10525 hsa-mir-10a hsa-mir-11181 hsa-mir-1179 hsa-mir-1184-1 hsa-mir-1184-2 hsa-mir-1184-3 hsa-mir-1199 hsa-mir-1205 hsa-mir-1206 hsa-mir-1207
hsa-mir-12114 hsa-mir-12115 hsa-mir-12116 hsa-mir-12121 hsa-mir-12122 hsa-mir-12125 hsa-mir-12127 hsa-mir-12128 hsa-mir-12129 hsa-mir-12130 hsa-mir-12132 hsa-mir-12133 hsa-mir-12135 hsa-mir-1225 hsa-mir-1234 hsa-mir-124-1 hsa-mir-124-2 hsa-mir-124-3 hsa-mir-1243 hsa-mir-1256 hsa-mir-1264 hsa-mir-1268b hsa-mir-1272 hsa-mir-128-1 hsa-mir-128-2
hsa-mir-1281 hsa-mir-1284 hsa-mir-1286 hsa-mir-1288 hsa-mir-1298 hsa-mir-1301 hsa-mir-1302-10 hsa-mir-1302-2 hsa-mir-1302-3 hsa-mir-1303 hsa-mir-130b hsa-mir-132 hsa-mir-135b hsa-mir-1469 hsa-mir-1470 hsa-mir-153-1 hsa-mir-1538 hsa-mir-15b hsa-mir-16-2 hsa-mir-17 hsa-mir-1843 hsa-mir-185 hsa-mir-18a hsa-mir-1911 hsa-mir-1912
hsa-mir-192 hsa-mir-193b hsa-mir-194-2 hsa-mir-1976 hsa-mir-19a hsa-mir-19b-1 hsa-mir-203b hsa-mir-204 hsa-mir-20a hsa-mir-210 hsa-mir-2116 hsa-mir-212 hsa-mir-219a-1 hsa-mir-219b hsa-mir-2355 hsa-mir-2467 hsa-mir-2681 hsa-mir-2682 hsa-mir-26a-2 hsa-mir-26b hsa-mir-301b hsa-mir-3085 hsa-mir-3126 hsa-mir-3134 hsa-mir-3150b
hsa-mir-3153 hsa-mir-3170 hsa-mir-3174 hsa-mir-3176 hsa-mir-3180-1 hsa-mir-3180-2 hsa-mir-3180-3 hsa-mir-3180-4 hsa-mir-3180-5 hsa-mir-3182 hsa-mir-3197 hsa-mir-320b-1 hsa-mir-330 hsa-mir-33a hsa-mir-342 hsa-mir-34a hsa-mir-3605 hsa-mir-3610 hsa-mir-3612 hsa-mir-3614 hsa-mir-3619 hsa-mir-3622a hsa-mir-3648-1 hsa-mir-3648-2 hsa-mir-3650
hsa-mir-365a hsa-mir-3661 hsa-mir-3664 hsa-mir-3665 hsa-mir-3671 hsa-mir-3675 hsa-mir-3678 hsa-mir-3679 hsa-mir-3688-2 hsa-mir-3714 hsa-mir-375 hsa-mir-378d-2 hsa-mir-378i hsa-mir-383 hsa-mir-3908 hsa-mir-3915 hsa-mir-3917 hsa-mir-3919 hsa-mir-3920 hsa-mir-3921 hsa-mir-3926-1 hsa-mir-3927 hsa-mir-3939 hsa-mir-3975 hsa-mir-4251
hsa-mir-4300 hsa-mir-4304 hsa-mir-4311 hsa-mir-4322 hsa-mir-4325 hsa-mir-4428 hsa-mir-4440 hsa-mir-4441 hsa-mir-4442 hsa-mir-4446 hsa-mir-4453 hsa-mir-4466 hsa-mir-4469 hsa-mir-4477b hsa-mir-448 hsa-mir-4488 hsa-mir-4492 hsa-mir-4497 hsa-mir-4501 hsa-mir-4505 hsa-mir-4514 hsa-mir-4515 hsa-mir-4520-1 hsa-mir-455 hsa-mir-4653
hsa-mir-4657 hsa-mir-4665 hsa-mir-4669 hsa-mir-4674 hsa-mir-4680 hsa-mir-4683 hsa-mir-4684 hsa-mir-4690 hsa-mir-4692 hsa-mir-4697 hsa-mir-4705 hsa-mir-4709 hsa-mir-4737 hsa-mir-4746 hsa-mir-4753 hsa-mir-4754 hsa-mir-4760 hsa-mir-4763 hsa-mir-4767 hsa-mir-4768 hsa-mir-4783 hsa-mir-4785 hsa-mir-4794 hsa-mir-4796 hsa-mir-4797
hsa-mir-4801 hsa-mir-4804 hsa-mir-5002 hsa-mir-5009 hsa-mir-504 hsa-mir-505 hsa-mir-5094 hsa-mir-5188 hsa-mir-548ak hsa-mir-548am hsa-mir-548e hsa-mir-548f-1 hsa-mir-548f-3 hsa-mir-548f-5 hsa-mir-548h-3 hsa-mir-548t hsa-mir-548u hsa-mir-548v hsa-mir-550a-1 hsa-mir-5584 hsa-mir-5587 hsa-mir-563 hsa-mir-564 hsa-mir-568 hsa-mir-5680
hsa-mir-5692c-2 hsa-mir-5696 hsa-mir-5703 hsa-mir-5704 hsa-mir-5707 hsa-mir-571 hsa-mir-572 hsa-mir-575 hsa-mir-579 hsa-mir-582 hsa-mir-586 hsa-mir-598 hsa-mir-602 hsa-mir-603 hsa-mir-604 hsa-mir-605 hsa-mir-606 hsa-mir-607 hsa-mir-6080 hsa-mir-6083 hsa-mir-6089-1 hsa-mir-6090 hsa-mir-6129 hsa-mir-613 hsa-mir-6131
hsa-mir-6132 hsa-mir-616 hsa-mir-617 hsa-mir-618 hsa-mir-629 hsa-mir-636 hsa-mir-640 hsa-mir-644a hsa-mir-6505 hsa-mir-651 hsa-mir-6511a-2 hsa-mir-6529 hsa-mir-659 hsa-mir-663b hsa-mir-6720 hsa-mir-6724-1 hsa-mir-6724-2 hsa-mir-6724-3 hsa-mir-6724-4 hsa-mir-6728 hsa-mir-6736 hsa-mir-6738 hsa-mir-6742 hsa-mir-6754 hsa-mir-6756
hsa-mir-6757 hsa-mir-6759 hsa-mir-6760 hsa-mir-6763 hsa-mir-6764 hsa-mir-6770-2 hsa-mir-6780b hsa-mir-6782 hsa-mir-6788 hsa-mir-6802 hsa-mir-6803 hsa-mir-6804 hsa-mir-6805 hsa-mir-6813 hsa-mir-6815 hsa-mir-6816 hsa-mir-6821 hsa-mir-6825 hsa-mir-6835 hsa-mir-6853 hsa-mir-6859-2 hsa-mir-6870 hsa-mir-6879 hsa-mir-6880 hsa-mir-6889
hsa-mir-6891 hsa-mir-7-1 hsa-mir-7-2 hsa-mir-7108 hsa-mir-7109 hsa-mir-7112 hsa-mir-7156 hsa-mir-718 hsa-mir-760 hsa-mir-764 hsa-mir-766 hsa-mir-769 hsa-mir-7705 hsa-mir-7845 hsa-mir-7846 hsa-mir-7973-2 hsa-mir-7976 hsa-mir-8057 hsa-mir-8058 hsa-mir-8065 hsa-mir-8077 hsa-mir-8078 hsa-mir-8082 hsa-mir-8485 hsa-mir-9-2
hsa-mir-92a-1 hsa-mir-92b hsa-mir-938 hsa-mir-943 hsa-mir-944 hsa-mir-98 hsa-mir-9851 hsa-mir-9898 hsa-mir-9899 hsa-mir-9901 hsa-mir-9903 hsa-mir-9983

Level 2: binding at a promoter supported by high-throughput data (477):
hsa-mir-542, hsa-mir-4315-2, hsa-mir-3935, hsa-mir-99b, hsa-mir-6892, hsa-mir-550a-2, hsa-mir-106b, hsa-mir-6866, hsa-mir-600, hsa-mir-5090, hsa-mir-4738, hsa-mir-3161, hsa-mir-548w, hsa-mir-7704, hsa-mir-4654, hsa-mir-621, hsa-mir-3666, hsa-mir-1237, hsa-mir-6512, hsa-mir-6079, hsa-mir-1825, hsa-mir-4636, hsa-mir-1204, hsa-mir-638, hsa-mir-155,
hsa-mir-6513, hsa-mir-3163, hsa-mir-1291, hsa-mir-3125, hsa-mir-4637, hsa-mir-7114, hsa-mir-203a, hsa-mir-3121, hsa-mir-96, hsa-mir-5581, hsa-mir-345, hsa-mir-6509, hsa-mir-4285, hsa-mir-5091, hsa-mir-4499, hsa-mir-921, hsa-mir-7150, hsa-mir-1271, hsa-mir-595, hsa-mir-548o-2, hsa-mir-4799, hsa-mir-6775, hsa-mir-107, hsa-mir-5706, hsa-mir-93,
hsa-mir-6786, hsa-mir-6832, hsa-mir-4525, hsa-mir-6869, hsa-mir-4664, hsa-mir-630, hsa-mir-346, hsa-mir-30d, hsa-mir-4784, hsa-mir-648, hsa-mir-1909, hsa-mir-1273h, hsa-mir-4632, hsa-mir-4774, hsa-mir-4644, hsa-mir-548s, hsa-mir-4688, hsa-mir-4700, hsa-mir-4676, hsa-mir-1226, hsa-mir-1231, hsa-mir-5586, hsa-mir-181c, hsa-mir-941-3, hsa-mir-6070,
hsa-mir-3621, hsa-mir-326, hsa-mir-556, hsa-mir-6814, hsa-mir-3138, hsa-mir-1258, hsa-mir-5000, hsa-mir-1255a, hsa-mir-7974, hsa-mir-4422, hsa-mir-612, hsa-mir-671, hsa-mir-6770-3, hsa-mir-6776, hsa-mir-6504, hsa-mir-5001, hsa-mir-4301, hsa-mir-765, hsa-mir-6765, hsa-mir-6761, hsa-mir-4779, hsa-mir-6888, hsa-let-7e, hsa-mir-6502, hsa-mir-218-2,
hsa-mir-449c, hsa-mir-3198-1, hsa-mir-548n, hsa-mir-3135a, hsa-mir-4641, hsa-mir-24-1, hsa-mir-4449, hsa-mir-6845, hsa-mir-5191, hsa-mir-559, hsa-mir-6751, hsa-mir-4673, hsa-mir-548a-3, hsa-let-7a-1, hsa-mir-590, hsa-mir-4725, hsa-mir-4762, hsa-mir-548aa-2, hsa-mir-624, hsa-mir-922, hsa-mir-6795, hsa-mir-3936, hsa-mir-3150a, hsa-mir-6882, hsa-mir-4326,
hsa-mir-4655, hsa-mir-4749, hsa-mir-6746, hsa-mir-30c-1, hsa-mir-224, hsa-mir-5691, hsa-mir-148a, hsa-mir-30b, hsa-mir-4729, hsa-mir-4744, hsa-mir-339, hsa-mir-3194, hsa-mir-365b, hsa-mir-550b-2, hsa-mir-6165, hsa-mir-153-2, hsa-let-7f-1, hsa-mir-4640, hsa-mir-95, hsa-mir-4696, hsa-mir-1289-2, hsa-mir-183, hsa-mir-7152, hsa-mir-32, hsa-mir-4323,
hsa-mir-6774, hsa-mir-6075, hsa-mir-452, hsa-mir-6793, hsa-mir-6871, hsa-mir-25, hsa-mir-140, hsa-mir-664b, hsa-mir-31, hsa-mir-181d, hsa-mir-10b, hsa-mir-6732, hsa-mir-653, hsa-mir-3181, hsa-mir-937, hsa-mir-4803, hsa-mir-3127, hsa-mir-4761, hsa-mir-3115, hsa-mir-635, hsa-mir-6777, hsa-mir-6770-1, hsa-mir-5006, hsa-mir-4748, hsa-mir-1266,
hsa-mir-625, hsa-mir-5687, hsa-mir-941-4, hsa-mir-8064, hsa-mir-551b, hsa-mir-4424, hsa-mir-3978, hsa-mir-555, hsa-mir-6508, hsa-mir-4458, hsa-mir-3680-1, hsa-mir-1273d, hsa-mir-5690, hsa-mir-1229, hsa-mir-4685, hsa-mir-6876, hsa-mir-941-2, hsa-mir-6852, hsa-mir-4672, hsa-mir-3657, hsa-mir-3164, hsa-mir-1292, hsa-mir-6874, hsa-mir-6819, hsa-mir-6836,
hsa-mir-6511b-1, hsa-mir-744, hsa-mir-3151, hsa-mir-4438, hsa-mir-551a, hsa-mir-6828, hsa-mir-887, hsa-mir-4758, hsa-mir-550a-3, hsa-mir-3140, hsa-mir-28, hsa-mir-1302-4, hsa-mir-6124, hsa-mir-592, hsa-mir-6856, hsa-mir-6811, hsa-mir-4698, hsa-mir-3173, hsa-mir-652, hsa-mir-3692, hsa-mir-8075, hsa-mir-33b, hsa-mir-3139, hsa-mir-4747, hsa-mir-6848,
hsa-mir-576, hsa-mir-6778, hsa-mir-6745, hsa-mir-591, hsa-mir-182, hsa-mir-548c, hsa-mir-2861, hsa-mir-6514, hsa-mir-5192, hsa-mir-3615, hsa-mir-1273a, hsa-mir-3941, hsa-mir-30e, hsa-mir-4467, hsa-mir-3120, hsa-mir-4999, hsa-mir-4723, hsa-mir-152, hsa-mir-3132, hsa-mir-7106, hsa-mir-6511a-1, hsa-mir-27b, hsa-mir-4798, hsa-mir-29c, hsa-mir-6086,
hsa-mir-566, hsa-mir-941-5, hsa-mir-139, hsa-mir-4317, hsa-mir-548au, hsa-mir-4479, hsa-mir-7844, hsa-mir-4663, hsa-mir-4659a, hsa-mir-6081, hsa-mir-3682, hsa-mir-4782, hsa-mir-450a-2, hsa-mir-4639, hsa-mir-8055, hsa-mir-4800, hsa-mir-4523, hsa-mir-149, hsa-mir-4439, hsa-mir-6766, hsa-let-7i, hsa-mir-3613, hsa-mir-940, hsa-mir-6849, hsa-mir-4658,
hsa-mir-1910, hsa-mir-6773, hsa-mir-193a, hsa-mir-3680-2, hsa-mir-24-2, hsa-mir-5194, hsa-mir-4667, hsa-mir-5682, hsa-mir-450a-1, hsa-mir-219a-2, hsa-mir-7855, hsa-mir-5688, hsa-mir-5579, hsa-mir-4517, hsa-mir-7854, hsa-mir-4281, hsa-mir-941-1, hsa-mir-4701, hsa-mir-619, hsa-mir-1294, hsa-mir-3183, hsa-mir-1296, hsa-mir-103a-2, hsa-mir-4651, hsa-mir-641,
hsa-mir-3907, hsa-let-7d, hsa-mir-548d-1, hsa-mir-3131, hsa-mir-4635, hsa-mir-7107, hsa-mir-5096, hsa-mir-548j, hsa-mir-29b-2, hsa-mir-8086, hsa-mir-4713, hsa-mir-4720, hsa-mir-8072, hsa-mir-6829, hsa-mir-3171, hsa-mir-4308, hsa-mir-5092, hsa-mir-491, hsa-mir-7706, hsa-mir-3944, hsa-mir-15a, hsa-mir-6846, hsa-mir-2276, hsa-mir-3200, hsa-mir-6893,
hsa-mir-4671, hsa-mir-6810, hsa-mir-1238, hsa-mir-6768, hsa-mir-4292, hsa-mir-5699, hsa-mir-4775, hsa-mir-6860, hsa-mir-503, hsa-mir-1908, hsa-mir-378g, hsa-mir-4668, hsa-mir-6807, hsa-mir-1203, hsa-mir-6831, hsa-mir-1302-11, hsa-mir-5572, hsa-mir-23c, hsa-mir-585, hsa-mir-151a, hsa-mir-3973, hsa-mir-4647, hsa-mir-6850, hsa-mir-3179-1, hsa-mir-876,
hsa-mir-3177, hsa-mir-1343, hsa-mir-3137, hsa-mir-6818, hsa-mir-424, hsa-mir-3162, hsa-mir-762, hsa-mir-3620, hsa-mir-6084, hsa-mir-103a-1, hsa-mir-4434, hsa-mir-4480, hsa-mir-6822, hsa-mir-548b, hsa-mir-8085, hsa-mir-1302-5, hsa-mir-6769a, hsa-mir-4470, hsa-mir-1253, hsa-mir-449b, hsa-mir-6801, hsa-mir-16-1, hsa-mir-3611, hsa-mir-218-1, hsa-mir-486-1,
hsa-mir-583, hsa-mir-4274, hsa-mir-23b, hsa-mir-558, hsa-mir-6827, hsa-mir-3609, hsa-mir-597, hsa-mir-6762, hsa-let-7g, hsa-mir-873, hsa-mir-3618, hsa-mir-22, hsa-mir-601, hsa-mir-548ax, hsa-mir-7843, hsa-mir-4436b-2, hsa-mir-3128, hsa-mir-548ar, hsa-mir-1306, hsa-mir-198, hsa-mir-5582, hsa-mir-4681, hsa-mir-489, hsa-mir-3914-2, hsa-mir-1285-1,
hsa-mir-3191, hsa-mir-1182, hsa-mir-7110, hsa-mir-647, hsa-mir-6865, hsa-mir-9-3, hsa-mir-548k, hsa-mir-4526, hsa-mir-4787, hsa-mir-658, hsa-mir-1914, hsa-mir-4498, hsa-mir-4306, hsa-mir-449a, hsa-mir-4257, hsa-mir-548ac, hsa-mir-708, hsa-mir-3960, hsa-mir-1276, hsa-mir-663a, hsa-mir-5003, hsa-mir-450b, hsa-mir-6864, hsa-mir-4724, hsa-mir-8073,
hsa-mir-8066, hsa-mir-1224, hsa-mir-340, hsa-mir-3922, hsa-mir-6859-3, hsa-mir-6859-1, hsa-mir-4444-1, hsa-mir-5190, hsa-mir-3133, hsa-mir-3943, hsa-mir-6740, hsa-mir-1273c, hsa-mir-6717, hsa-mir-6767, hsa-mir-4436b-1, hsa-mir-3653, hsa-mir-634, hsa-mir-577, hsa-mir-4519, hsa-mir-6881, hsa-mir-6748, hsa-mir-6830, hsa-mir-6511b-2, hsa-mir-3155a, hsa-mir-23a,
hsa-mir-4745, hsa-mir-6797, hsa-mir-3616, hsa-mir-4722, hsa-mir-939, hsa-mir-4633, hsa-mir-6861, hsa-mir-574, hsa-mir-4634, hsa-mir-3658, hsa-mir-562, hsa-mir-4771-2, hsa-mir-3684, hsa-mir-1278, hsa-mir-378e, hsa-mir-335, hsa-mir-3116-1, hsa-mir-7161, hsa-mir-196a-1, hsa-mir-620, hsa-mir-378a, hsa-mir-3677, hsa-mir-4511, hsa-mir-125a, hsa-mir-27a,
hsa-mir-578, hsa-mir-3179-4
